# SETBP1 (SET binding protein 1)

Organism: Homo sapiens
Source: ChEA3 tissue library, other lower GI
Content: genes co-expressed with the factor in samples of this tissue

Co-expressed genes (300):
CBX5, ROBO2, POLA1, ASH1L, ANKRD50, ALMS1, KDM5B, ZNF462, FOCAD, SCAF8, ARID2, MSH6, MGA, LRP6, ATF7IP, NF1, TPR, NSD1, BPTF, CSRNP3, TET1, KMT2A, ANKRD17, SYNE1, TTC3,
USP34, KLHL11, DST, POU2F1, PRKDC, SETD2, CKAP5, ANAPC1, TET2, HMCN1, PHF14, ADGRA3, ZFYVE9, TCF4, TP53BP1, NUP205, FER, RNF169, IL17RD, MDN1, CPED1, RTTN, ERCC6L2, ZMYM4, CPLANE1,
CDK14, AGO1, CCDC88A, ICE1, CLASP2, DYNC2H1, PBX1, NOVA1, JMJD1C, CDH11, QSER1, CACHD1, AMER1, MBD5, MPDZ, PHF3, ADNP, BLTP1, FZD4, TICRR, TAS2R63P, ZNF407, STAG1, ZBED6, DACH1,
AHCTF1, N4BP2, XRCC5, TRIP12, FTH1P25, ZNF460, PRH2, BRD10, POMK, AC097721.1, TAS2R30, ZNF134, HYDIN2, INPP5F, UNC5C, MYCBP2, MACF1, HUWE1, TASOR2, ADGRL3, PRDM5, YLPM1, RIF1, UTP20, MYO1B,
CCDC136, HECTD1, GPRASP2, BMPR1A, PARD3B, YRDCP2, CHD8, NIPBL, KIDINS220, KNTC1, ZEB2, HERC1, ZNF594, ZNF638, ERCC6, PCM1, CLASP1, ZNF106, TNRC6B, ZNF792, SPRED1, CEP170, SCHIP1, HIVEP1, RALGAPA1,
ZZZ3, ARHGAP28, RP11-713H12.2, ZNF451, DNM3, RHOBTB1, USP24, TAS2R50, RAPGEF2, TMEM14EP, KDM1A, NDNF, MRTFB, CALHM5, DYRK1A, RP11-432B6.1, ROBO1, ZBTB37, SESN3, TOPBP1, BMPR2, COPG2, DICER1, GPRASP1, TAS2R64P,
HEATR1, NUP155, LRFN5, POFUT3, EPC2, AC092881.1, PGAP1, RP11-536C10.3, RP11-5N19.3, CDC42BPA, ITGA8, APC, PDE5A, EIF4G2, CDK6, USP37, WNK3, PSMD10P1, POLR1B, VPS13B, IPO5, USP17L7, RPL7P14, KMT2C, UBR3,
NRIP1, RP11-351O1.4, SGCD, KLHL15, EIF4G3, GPC6, ZNF81, TMPRSS11D, ATM, PDS5B, ZNF644, KIAA0825, GPSM2, FGF13, RP11-420A21.1, AQR, NBAS, BAZ2B, BIRC6, SHOC1, GEMIN5, RABGAP1, RLIM, TRPS1, FREM3,
TCF20, TAS2R15P, PBRM1, EXOC2, TP53BP2, RP11-17G11.1, ARID1B, DDHD1, MIB1, DRP2, DNAH14, CGNL1, NIN, ZNF148, MED13, ZC3H14, LIG3, RP11-311B14.1, MMS22L, HACD3, SLIT2, RBL1, FREM1, RBM12, BRWD1,
TAS2R46, ZNF704, DIP2B, WDR7, TRIP11, ZFX, CNOT1, ZNF484, RC3H1, ZNF45, OLA1P1, TBCAP2, NCBP1, DDX18P1, FRY, RP11-486G15.1, MYH10, TOGARAM1, TTC28, CAND1, REST, EIF5P1, UBR5, CDK13, STARD9,
RP11-301M17.2, ST6GALNAC3, NUP133, DUTP1, MATR3, ZNF678, TAS2R13, RAD51B, STON2, RP11-539G18.1, RYK, ZNF445, NLGN1, SETX, KIF1B, TMTC2, PRR14L, ATP6V1G1P4, ADGRB3, MYO9A, YRDCP1, SHPRH, SP3, THUMPD3P1, FNDC3B,
NOPCHAP1, DHX9, CTB-51E13.1, ATRX, RP11-231N9.1, EPHA6, PCDHGC4, ZDBF2, ZC3H11D, UBR1, ZNF254, SETD5, AC104058.1, STOX2, SPG11, ROR1, GADL1, SBNO1, PHB1P2, AC003989.3, ITPR2, ZNF286A, DOP1A, GPR22, CADPS
